Post-translational protein modification
Homo sapiens, Harmonizome dataset Reactome Pathways 2014

The process of covalently altering one or more amino acids in a protein after the protein has been completely translated and released from the ribosome. (Gene Ontology, GO_0043687)

Link: http://www.reactome.org/PathwayBrowser/#/R-HSA-597592
Set type: pathway

Genes (278):
ADAMTS1, ADAMTS10, ADAMTS12, ADAMTS13, ADAMTS14, ADAMTS15, ADAMTS16, ADAMTS17, ADAMTS18, ADAMTS19, ADAMTS2, ADAMTS20, ADAMTS3, ADAMTS4, ADAMTS5, ADAMTS6, ADAMTS7, ADAMTS8, ADAMTS9, ADAMTSL1, ADAMTSL2, ADAMTSL3, ADAMTSL4, ADAMTSL5, ALG1,
ALG10, ALG10B, ALG11, ALG12, ALG13, ALG14, ALG2, ALG3, ALG5, ALG6, ALG8, ALG9, ARSA, ARSB, ARSD, ARSF, ARSG, ARSH, ARSI, ARSJ, ARSK, ARSL, B3GLCT, B3GNT2, B3GNT3,
B3GNT4, B3GNT5, B3GNT6, B3GNT7, B3GNT8, B3GNT9, B4GALT1, B4GALT2, B4GALT3, B4GALT4, B4GALT5, B4GALT6, C1GALT1, C1GALT1C1, CALR, CANX, CFP, CMAS, CTSA, DAD1, DDOST, DHDDS, DHPS, DNAJC24, DOHH,
DOLK, DOLPP1, DPAGT1, DPH1, DPH2, DPH3, DPH5, DPH6, DPH7, DPM1, DPM2, DPM3, EDEM1, EDEM2, EDEM3, EEF2, EIF5A, EIF5A2, F10, F2, F7, F9, FURIN, FUT8, GALNT1,
GALNT10, GALNT11, GALNT12, GALNT13, GALNT14, GALNT15, GALNT16, GALNT17, GALNT18, GALNT2, GALNT3, GALNT4, GALNT5, GALNT6, GALNT7, GALNT8, GALNT9, GALNTL5, GALNTL6, GANAB, GAS6, GCNT1, GCNT2P1, GCNT3, GCNT4,
GCNT7, GFPT1, GFPT2, GGCX, GLB1, GMPPA, GMPPB, GNE, GNPNAT1, GPAA1, LMAN1, MAGT1, MAN1A1, MAN1A2, MAN1B1, MAN1C1, MAN2A1, MAN2A2, MANEA, MCFD2, MGAT1, MGAT2, MGAT3, MGAT4A, MGAT4B,
MGAT4C, MGAT5, MLEC, MOGS, MPDU1, MPI, MUC1, MUC12, MUC13, MUC15, MUC16, MUC17, MUC19, MUC2, MUC20, MUC21, MUC3A, MUC3B, MUC4, MUC5AC, MUC5B, MUC6, MUC7, MUCL1, MVD,
NANP, NANS, NEU1, NEU2, NEU3, NEU4, NPL, PDIA3, PGAP1, PGM3, PIGA, PIGB, PIGC, PIGF, PIGG, PIGH, PIGK, PIGL, PIGM, PIGN, PIGO, PIGP, PIGQ, PIGS, PIGT,
PIGU, PIGV, PIGW, PIGX, PLAUR, PMM1, PMM2, POFUT2, PREB, PRKCSH, PROC, PROS1, PROZ, QTGAL, RFT1, RPN1, RPN2, SAE1, SAR1B, SBSPON, SEC13, SEC23A, SEC24A, SEC24B, SEC24C,
SEC24D, SEC31A, SEMA5A, SEMA5B, SENP1, SENP2, SENP5, SLC17A5, SLC35A1, SPON1, SPON2, SRD5A3, SSPOP, ST3GAL1, ST3GAL2, ST3GAL3, ST3GAL4, ST3GAL5, ST3GAL6, ST6GAL1, ST6GAL2, ST6GALNAC1, ST6GALNAC2, ST6GALNAC3, ST6GALNAC4,
ST6GALNAC5, ST6GALNAC6, ST8SIA1, ST8SIA2, ST8SIA3, ST8SIA4, ST8SIA5, ST8SIA6, STS, STT3A, SUMF1, SUMF2, SUMO1, SUMO2, SUMO3, THBS1, THBS2, THSD1, THSD4, THSD7A, THSD7B, TUSC3, UAP1, UBA2, UBE2I,
UGGT1, UGGT2, VKORC1
